Gene list: LINC02216
Species: Homo sapiens
Database: Enrichr library lncHUB lncRNA Co-Expression
Set type: genes whose expression correlates most with the named gene across public RNA-seq samples
Resource: https://amp.pharm.mssm.edu/lnchub/

Genes (100):
- TRIM75 (tripartite motif containing 75)
- OR10K1 (olfactory receptor family 10 subfamily K member 1)
- NOXA1 (NADPH oxidase activator 1)
- SPATA3 (spermatogenesis associated 3)
- OR4K2 (olfactory receptor family 4 subfamily K member 2)
- GOLGA6A (golgin A6 family member A)
- GOLGA6D (golgin A6 family member D)
- DPM3 (dolichyl-phosphate mannosyltransferase subunit 3, regulatory)
- TMA7 (translation machinery associated 7 homolog)
- SLC19A4P (solute carrier family 19 member 4, pseudogene)
- MXD3 (MAX dimerization protein 3)
- CST8 (cystatin 8)
- UBXN11 (UBX domain protein 11)
- GLT6D1 (glycosyltransferase 6 domain containing 1)
- SLC35G5 (solute carrier family 35 member G5)
- DEFB118 (defensin beta 118)
- RBMX2 (RNA binding motif protein X-linked 2)
- TAAR5 (trace amine associated receptor 5)
- SEC14L3 (SEC14 like lipid binding 3)
- KRTCAP2 (keratinocyte associated protein 2)
- KCNJ14 (potassium inwardly rectifying channel subfamily J member 14)
- ZIM3 (zinc finger imprinted 3)
- BCL2L2-PABPN1 (BCL2L2-PABPN1 readthrough)
- CYLC2 (cylicin 2)
- STRIP1 (striatin interacting protein 1)
- OR4C46 (olfactory receptor family 4 subfamily C member 46)
- CBLL2 (Cbl proto-oncogene like 2)
- EXD1 (exonuclease 3'-5' domain containing 1)
- OR1A2 (olfactory receptor family 1 subfamily A member 2)
- CCDC192 (coiled-coil domain containing 192)
- GOLGA8F (golgin A8 family member F)
- SLC35G4 (solute carrier family 35 member G4)
- METTL26 (methyltransferase like 26)
- ATP5F1D (ATP synthase F1 subunit delta)
- RPS27A (ribosomal protein S27a)
- C20orf173 (chromosome 20 open reading frame 173)
- SSBP4 (single stranded DNA binding protein 4)
- KIR3DX1 (killer cell immunoglobulin like receptor, three Ig domains X1 (pseudogene))
- GOLGA6B (golgin A6 family member B)
- RPS15 (ribosomal protein S15)
- OR2AT4 (olfactory receptor family 2 subfamily AT member 4)
- OR4C5 (olfactory receptor family 4 subfamily C member 5)
- GOLGA8G (golgin A8 family member G)
- PDZD7 (PDZ domain containing 7)
- OR51V1 (olfactory receptor family 51 subfamily V member 1)
- OR4D9 (olfactory receptor family 4 subfamily D member 9)
- PRSS37 (serine protease 37)
- OR5AP2 (olfactory receptor family 5 subfamily AP member 2)
- OR9Q1 (olfactory receptor family 9 subfamily Q member 1)
- SPMAP1 (sperm microtubule associated protein 1)
- TRPT1 (tRNA phosphotransferase 1)
- NPIPB7 (nuclear pore complex interacting protein family member B7)
- P2RY11 (purinergic receptor P2Y11)
- TMEM225 (transmembrane protein 225)
- GJD4 (gap junction protein delta 4)
- DAOA (D-amino acid oxidase activator)
- TEX54 (testis expressed 54)
- GSTT4 (glutathione S-transferase theta 4)
- OR5C1 (olfactory receptor family 5 subfamily C member 1)
- OR8K1 (olfactory receptor family 8 subfamily K member 1)
- OR4D11 (olfactory receptor family 4 subfamily D member 11)
- GOLGA6C (golgin A6 family member C)
- MINAR2 (membrane integral NOTCH2 associated receptor 2)
- CATSPER4 (cation channel sperm associated 4)
- OR6C65 (olfactory receptor family 6 subfamily C member 65)
- SHOX (SHOX homeobox)
- MSX1 (msh homeobox 1)
- MRPL55 (mitochondrial ribosomal protein L55)
- TRAPPC5 (trafficking protein particle complex subunit 5)
- PROP1 (PROP paired-like homeobox 1)
- TRIR (telomerase RNA component interacting RNase)
- PCDHB1 (protocadherin beta 1)
- OR10G3 (olfactory receptor family 10 subfamily G member 3)
- CRX (cone-rod homeobox)
- SREK1IP1 (SREK1 interacting protein 1)
- TMPO (thymopoietin)
- OR2T34 (olfactory receptor family 2 subfamily T member 34)
- SLC35G3 (solute carrier family 35 member G3)
- LENG9 (leukocyte receptor cluster member 9)
- BRICD5 (BRICHOS domain containing 5)
- LYPD4 (LY6/PLAUR domain containing 4)
- DEFB105A (defensin beta 105A)
- NUDT17 (nudix hydrolase 17)
- FAM221B (family with sequence similarity 221 member B)
- STIM2 (stromal interaction molecule 2)
- NDUFA3 (NADH:ubiquinone oxidoreductase subunit A3)
- ELOB (elongin B)
- OR10K2 (olfactory receptor family 10 subfamily K member 2)
- NFILZ (NFIL3 like basic leucine zipper)
- MSANTD1 (Myb/SANT DNA binding domain containing 1)
- DKKL1 (dickkopf like acrosomal protein 1)
- LDHAL6A (lactate dehydrogenase A like 6A)
- OR6S1 (olfactory receptor family 6 subfamily S member 1)
- OR5A1 (olfactory receptor family 5 subfamily A member 1)
- OR2B3 (olfactory receptor family 2 subfamily B member 3)
- ASB18 (ankyrin repeat and SOCS box containing 18)
- MIF (macrophage migration inhibitory factor)
- DEPDC4 (DEP domain containing 4)
- OR5W2 (olfactory receptor family 5 subfamily W member 2)
- PAXX (PAXX non-homologous end joining factor)
